Organism: Mus musculus
Source: Gene Ontology annotations
Aspect: biological process
Evidence codes: IBA biological aspect of ancestor; IEA electronic annotation; ISO sequence orthology; ISS sequence or structural similarity

Genes annotated directly (7):
- Camsap3 (calmodulin regulated spectrin-associated protein family, member 3): involved in, ISS; IEA; ISO
- Usp6nl (USP6 N-terminal like): acts upstream of or within, ISO | involved in, IEA; ISO
- Dnm2 (dynamin 2): involved in, ISO
- Pde4dip (phosphodiesterase 4D interacting protein (myomegalin)): involved in, ISS; IBA; ISO
- Armh3 (armadillo-like helical domain containing 3): involved in, ISS; IEA; ISO
- Akap9 (A kinase anchor protein 9): involved in, ISS; ISO
- Camsap2 (calmodulin regulated spectrin-associated protein family, member 2): involved in, ISS; IEA; ISO

Genes annotated directly: involved in, IEA; ISO (6):
- Ehd3 (EH-domain containing 3)
- Rab33b (RAB33B, member RAS oncogene family)
- Rab43 (RAB43, member RAS oncogene family)
- Rbsn (rabenosyn, RAB effector)
- Stx18 (syntaxin 18)
- Stx5a (syntaxin 5A)

Further genes annotated to more specific terms (4):
Mapk3, Mapk1, Map2k2, Map2k1

GO term: regulation of Golgi organization
Any process that modulates the frequency, rate or extent of Golgi organization.
Identifier: GO:1903358
Synonyms: regulation of Golgi organisation
Parent terms: is a regulation of organelle organization
Regulates: regulates Golgi organization
Child terms with annotated genes: regulation of Golgi inheritance (4)
